PAXIP1
Homo sapiens, Harmonizome dataset NURSA Protein-Protein Interactions

PAX interacting (with transcription-activation domain) protein 1. This gene is a member of the paired box (PAX) gene family and encodes a nuclear protein with six BRCT (breast cancer carboxy-terminal) domains. This protein plays a critical role in maintaining genome stability, condensation of chromatin and progression through mitosis. [provided by RefSeq, Jul 2008] (NCBI Entrez Gene Database, 22976)

Link: http://www.ncbi.nlm.nih.gov/gene/22976
Set type: interacting protein
Association: protein-protein associations by co-occurrence of proteins in complexes recovered using IP-MS
Measurement: protein complex by immuno-precipitation followed by mass spectrometry

Genes (3):
- NCOA6 (nuclear receptor coactivator 6)
- ASH2L (ASH2 like, histone lysine methyltransferase complex subunit)
- RBBP5 (RB binding protein 5, histone lysine methyltransferase complex subunit)
